Organism: Homo sapiens
Source: Harmonizome dataset COMPARTMENTS Text-mining Protein Localization Evidence Scores 2025
Set type: cellular component
Association: protein-cellular component associations from automated text-mining of biomedical literature
Measurement: association by text-mining

Genes (171):
CTPS1, CTPS2, IMPDH2, IMPDH1, ASNS, MSMB, ALDH18A1, GMPS, GMPR, TNK2, PRPS2, CST8, ALAS2, EIF2B4, GALNT10, LGALS4, MYC, MOCS1, CBL, EIF2B2, UMPS, EIF2B1, MTHFD2, EIF2B3, TMEM97,
ACOD1, EIF2B5, TBC1D24, UCK1, INSC, PFAS, SP9, MTOR, EIF3A, PRPS1L1, HPRT1, SCGB1D4, PMCH, EIF3D, PPY, PRPSAP1, EIF3H, EIF3C, MNT, ANKRD9, PFKM, LOC102724560, PRPSAP2, NPRL2, RPS6KB1,
NMT1, ARL13B, OPRD1, ATP6V0D2, FKBP1A, LACTB, UCK2, STK24, PDCD4, AKT1, CPT1B, COASY, NOP53, PFKFB4, ELMOD3, CDA, ISG20, YLPM1, DCSTAMP, RBFOX1, SYAP1, RSAD2, IFNA21, IFNA16, IFNA7,
IFNA10, IFNA8, IFNA14, IFNA6, LDHC, CDC42, IFNA5, IFNA13, TUBB6, DPH2, PABPN1, IFNA4, PRKG1, ASPM, TUBB4A, TPCN1, NME1, ELMOD1, ECHS1, UCKL1, APRT, HSPB6, IFNA17, PMM1, MYO5C,
EIF2AK4, UPB1, SNAP29, MAPKAP1, ELMOD2, GFER, ENO4, CRHR1, MARF1, YBX1, ANKHD1, SHC4, SHKBP1, MPPE1, IFNA2, CALCR, PPIA, PDF, RICTOR, MYO5B, POTEF, CPT1A, DCTD, GUK1, DHODH,
EMCN, PDE5A, MOK, H3-7, H3C13, H3-5, H3-4, PFKL, H3C7, ARF6, H3-3B, LSM11, ANGPTL6, TUBB, RHEB, MYO5A, CYTH4, ADD3, ADD2, MPG, STH, RPAP2, WEE1, GLS2, FLT3LG,
DPYS, ADD1, POLR2A, COQ5, GRID1, LIN54, CCNE2, POLI, SERPINA2, ARL2BP, CMPK1, GMNN, TBCD, TUBB3, MT1E, ENDOU, VARS2, ACP5, ADSS2, SEPSECS, SLC25A46

Gene set: Cytoophidium
A subcellular filamentary structure where CTP synthase is compartmentalized in a range of organisms including bacteria, yeast, fruit fly, rat and human. (Gene Ontology, GO_0097268)
Link: http://amigo.geneontology.org/amigo/term/GO:0097268
